NR1I2
Homo sapiens, Harmonizome dataset Pathway Commons Protein-Protein Interactions

nuclear receptor subfamily 1, group I, member 2. This gene product belongs to the nuclear receptor superfamily, members of which are transcription factors characterized by a ligand-binding domain and a DNA-binding domain. The encoded protein is a transcriptional regulator of the cytochrome P450 gene CYP3A4, binding to the response element of the CYP3A4 promoter as a heterodimer with the 9-cis retinoic acid receptor RXR. It is activated by a range of compounds that induce CYP3A4, including dexamethasone and rifampicin. Several alternatively spliced transcripts encoding different isoforms, some of which use non-AUG (CUG) translation initiation codon, have been described for this gene. Additional transcript variants exist, however, they have not been fully characterized. [provided by RefSeq, Jul 2008] (NCBI Entrez Gene Database, 8856)

Link: http://www.ncbi.nlm.nih.gov/gene/8856
Set type: interacting protein
Association: protein-protein associations from low-throughput or high-throughput protein-protein interaction data
Measurement: association by data aggregation

Genes (39):
ONECUT1, EIF3I, POU1F1, SUMO2, PRMT1, TFAP2C, HNF4A, NCOR2, RBBP7, RXRA, NUCB2, TADA3, FGR, SRC, DYRK2, SDF4, NCOA1, HSP90AA1, CHMP1A, UBC, ACTN2, PSMC5, NCOA3, PPARGC1A, SUMO3,
SUMO1, RXRG, CDK2, DDB1, NCOA2, MAPK7, ATP6AP1, RBCK1, NCOA6, RXRB, UBR5, HSP90AB1, NFATC4, NCOR1
